Epilepsy, Generalized
Homo sapiens, Enrichr library DisGeNET

Set type: genes associated with a disease
Resource: https://www.disgenet.org

Genes (54):
GLDC, GRIK2, CACNB4, CMA1, KCNQ3, ABCC2, HP, SLC2A14, LGI1, MMP8, NEDD4L, ALDH5A1, POLG, MCAT, HCN1, KCNA3, CHD2, CACNA1H, GABRG2, KCNMA1, DNM1, CHRNA4, CACNA1G, CACNA2D2, GAD2,
CACNA1A, SCN1B, KCNT1, GABRB3, KCNMB3, SYNGAP1, OPRM1, MCTS1, GABRD, SCN1A, SLC2A3, HCN2, DDHD2, RBFOX1, GMPPB, SLC2A1, KCNJ10, ME2, SV2A, CLCN2, CPA6, KCNJ11, TXNRD1, SLC16A1, GABRA1,
SCN2A, JRK, LGALS14, CHRNA7
